Set: cd40
Species: Homo sapiens
Database: Harmonizome dataset GeneRIF Biological Term Annotations
Description: CD40 molecule, TNF receptor superfamily member 5. This gene is a member of the TNF-receptor superfamily. The encoded protein is a receptor on antigen-presenting cells of the immune system and is essential for mediating a broad variety of immune and inflammatory responses including T cell-dependent immunoglobulin class switching, memory B cell development, and germinal center formation. AT-hook transcription factor AKNA is reported to coordinately regulate the expression of this receptor and its ligand, which may be important for homotypic cell interactions. Adaptor protein TNFR2 interacts with this receptor and serves as a mediator of the signal transduction. The interaction of this receptor and its ligand is found to be necessary for amyloid-beta-induced microglial activation, and thus is thought to be an early event in Alzheimer disease pathogenesis. Mutations affecting this gene are the cause of autosomal recessive hyper-IgM immunodeficiency type 3 (HIGM3). Multiple alternatively spliced transcript variants of this gene encoding distinct isoforms have been reported. [provided by RefSeq, Nov 2014] (NCBI Entrez Gene Database, 958)
Set type: biological term
Association: gene-biological term associations from literature-supported statements describing functions of genes
Measurement: association by literature curation

Genes (120):
- ABCC1 (ATP binding cassette subfamily C member 1 (ABCC1 blood group))
- ADAM10 (ADAM metallopeptidase domain 10)
- ADAM17 (ADAM metallopeptidase domain 17)
- AHSG (alpha 2-HS glycoprotein)
- AKT1 (AKT serine/threonine kinase 1)
- ALOX5 (arachidonate 5-lipoxygenase)
- APEX1 (apurinic/apyrimidinic endodeoxyribonuclease 1)
- APOBEC3G (apolipoprotein B mRNA editing enzyme catalytic subunit 3G)
- BCL6 (BCL6 transcription repressor)
- BDNF (brain derived neurotrophic factor)
- BIRC2 (baculoviral IAP repeat containing 2)
- BTK (Bruton tyrosine kinase)
- C4BPA (complement component 4 binding protein alpha)
- CASP8 (caspase 8)
- CCL3 (C-C motif chemokine ligand 3)
- CCL5 (C-C motif chemokine ligand 5)
- CCR5 (C-C motif chemokine receptor 5)
- CD27 (CD27 molecule)
- CD274 (CD274 molecule)
- CD28 (CD28 molecule)
- CD40 (CD40 molecule)
- CD40LG (CD40 ligand)
- CD80 (CD80 molecule)
- CD83 (CD83 molecule)
- CD86 (CD86 molecule)
- CFLAR (CASP8 and FADD like apoptosis regulator)
- CRP (C-reactive protein)
- CTLA4 (cytotoxic T-lymphocyte associated protein 4)
- CTSS (cathepsin S)
- CXCL12 (C-X-C motif chemokine ligand 12)
- CXCL8 (C-X-C motif chemokine ligand 8)
- CXCR4 (C-X-C motif chemokine receptor 4)
- EGR1 (early growth response 1)
- ELANE (elastase, neutrophil expressed)
- FAIM (Fas apoptotic inhibitory molecule)
- FAS (Fas cell surface death receptor)
- FCER2 (Fc epsilon receptor II)
- FCRL3 (Fc receptor like 3)
- GADD45B (growth arrest and DNA damage inducible beta)
- HLA-DRA (major histocompatibility complex, class II, DR alpha)
- HMGB1 (high mobility group box 1)
- ICAM1 (intercellular adhesion molecule 1)
- IFNG (interferon gamma)
- IFNGR1 (interferon gamma receptor 1)
- IL10 (interleukin 10)
- IL12A (interleukin 12A)
- IL12B (interleukin 12B)
- IL13 (interleukin 13)
- IL17A (interleukin 17A)
- IL17F (interleukin 17F)
- IL1B (interleukin 1 beta)
- IL20 (interleukin 20)
- IL21 (interleukin 21)
- IL23A (interleukin 23 subunit alpha)
- IL2RA (interleukin 2 receptor subunit alpha)
- IL4 (interleukin 4)
- IL6 (interleukin 6)
- IL6R (interleukin 6 receptor)
- IL7 (interleukin 7)
- IRF1 (interferon regulatory factor 1)
- ITGA2B (integrin subunit alpha 2b)
- ITGA5 (integrin subunit alpha 5)
- ITGB1 (integrin subunit beta 1)
- ITGB3 (integrin subunit beta 3)
- JAK3 (Janus kinase 3)
- KDM6B (lysine demethylase 6B)
- LTBR (lymphotoxin beta receptor)
- MAP3K8 (mitogen-activated protein kinase kinase kinase 8)
- MAPK1 (mitogen-activated protein kinase 1)
- MAPK14 (mitogen-activated protein kinase 14)
- MAPK3 (mitogen-activated protein kinase 3)
- MAPK8 (mitogen-activated protein kinase 8)
- MIR503 (microRNA 503)
- MMP9 (matrix metallopeptidase 9)
- NCOR2 (nuclear receptor corepressor 2)
- NFKB1 (nuclear factor kappa B subunit 1)
- OLR1 (oxidized low density lipoprotein receptor 1)
- PIK3CA (phosphatidylinositol-4,5-bisphosphate 3-kinase catalytic subunit alpha)
- PLAUR (plasminogen activator, urokinase receptor)
- PLG (plasminogen)
- PPARG (peroxisome proliferator activated receptor gamma)
- PRKCZ (protein kinase C zeta)
- PSMB10 (proteasome 20S subunit beta 10)
- PSMB9 (proteasome 20S subunit beta 9)
- PTGS2 (prostaglandin-endoperoxide synthase 2)
- PTPN22 (protein tyrosine phosphatase non-receptor type 22)
- PTPRC (protein tyrosine phosphatase receptor type C)
- RAC1 (Rac family small GTPase 1)
- RASA1 (RAS p21 protein activator 1)
- RELB (RELB proto-oncogene, NF-kB subunit)
- RIPK1 (receptor interacting serine/threonine kinase 1)
- SELP (selectin P)
- SIRT1 (sirtuin 1)
- SLAMF1 (signaling lymphocytic activation molecule family member 1)
- TANK (TRAF family member associated NFKB activator)
- TAP1 (transporter 1, ATP binding cassette subfamily B member)
- TAP2 (transporter 2, ATP binding cassette subfamily B member)
- TAPBP (TAP binding protein)
- TGFB1 (transforming growth factor beta 1)
- TLR4 (toll like receptor 4)
- TLR7 (toll like receptor 7)
- TLR8 (toll like receptor 8)
- TLR9 (toll like receptor 9)
- TNF (tumor necrosis factor)
- TNFRSF13B (TNF receptor superfamily member 13B)
- TNFRSF13C (TNF receptor superfamily member 13C)
- TNFRSF1A (TNF receptor superfamily member 1A)
- TNFRSF6B (TNF receptor superfamily member 6b)
- TP53 (tumor protein p53)
- TRAF1 (TNF receptor associated factor 1)
- TRAF2 (TNF receptor associated factor 2)
- TRAF3 (TNF receptor associated factor 3)
- TRAF3IP2 (TRAF3 interacting protein 2)
- TRAF6 (TNF receptor associated factor 6)
- TSLP (thymic stromal lymphopoietin)
- USP48 (ubiquitin specific peptidase 48)
- UTS2 (urotensin 2)
- VCAM1 (vascular cell adhesion molecule 1)
- VEGFA (vascular endothelial growth factor A)
- VWF (von Willebrand factor)
